# EEF1A2

Organism: Homo sapiens
Source: miEAA, NPInter mature

microRNAs (7):
- hsa-miR-3128
- hsa-miR-3178
- hsa-miR-3180-3p
- hsa-miR-3196
- hsa-miR-342-3p
- hsa-miR-623
- hsa-miR-885-3p
